# GOBP_MICROVILLUS_ORGANIZATION

Organism: Mus musculus
Source: MSigDB 2026.2.Mm, GO biological process

microvillus organization

Members (29):
Atp8b1 Cdhr2 Cdhr5 Ehbp1l1 Espn Ezr Fscn1 Gldn Hnf4a Mamdc4 Myo1a Nherf1 Pls1 Podxl Prl2c2 Prom1 Prom2 Ptpn11 Rap1gap Rap2a Rapgef2 Rapgef6 Rdx Stk26 Stx2
Tnik Twf2 Ush1c Vil1

Exact source: GO:0032528
